Organism: Saccharomyces cerevisiae S288C
Source: Alliance of Genome Resources disease annotations
Evidence codes: IEA electronic annotation

Associated genes (2):
- RPS24A (40S ribosomal protein eS24 RPS24A): implicated via orthology, IEA based on RPS24 (Hsa)
- RPS24B (40S ribosomal protein eS24 RPS24B): implicated via orthology, IEA based on RPS24 (Hsa)

Disease: Diamond-Blackfan anemia 3
A Diamond-Blackfan anemia that has material basis in heterozygous mutation in the RPS24 gene on chromosome 10q22.3.
Identifier: DOID:0111887
Synonyms: DBA3; RPS24-RELATED CONDITION; RPS24-related Diamond-Blackfan anemia
Parent terms: is a autosomal dominant disease; is a Diamond-Blackfan anemia
